Organism: Synechococcus elongatus PCC 7942
Source: iModulonDB, dataset elprecise300
Method: independent component analysis of an RNA expression compendium
Expression variance explained: 1.17%

Member genes:
- Synpcc7942_0019
- Synpcc7942_0020
- Synpcc7942_0755
- Synpcc7942_0797
- Synpcc7942_0900
- Synpcc7942_1240
- Synpcc7942_1377
- Synpcc7942_1661
- Synpcc7942_1680
- Synpcc7942_1681
- Synpcc7942_1682
- Synpcc7942_1683
- Synpcc7942_1684
- Synpcc7942_1685
- Synpcc7942_1686
- Synpcc7942_1687
- Synpcc7942_1688
- Synpcc7942_1689
- Synpcc7942_1690
- Synpcc7942_1691
- Synpcc7942_1722
- Synpcc7942_2401
- Synpcc7942_2449
- Synpcc7942_B2617
- Synpcc7942_B2618
- Synpcc7942_B2620
- Synpcc7942_B2625
- Synpcc7942_B2627
- Synpcc7942_B2628

iModulon: CysR iModulon
Category: uncharacterized
